# Stem cell, Lung

Organism: Homo sapiens
Source: CellMarker 2.0
Tissue: Lung
Condition: normal

Marker genes (8):
- ABCG2 (ATP binding cassette subfamily G member 2 (JR blood group)): experiment (PMID 32194819)
- POU5F1 (POU class 5 homeobox 1): reported as OCT4; experiment (PMID 32194819, 33822772)
- SLC22A3 (solute carrier family 22 member 3): reported as OCT3; experiment (PMID 33822772)
- PROM1 (prominin 1): reported as CD133; experiment (PMID 32194819)
- ALDH1A1 (aldehyde dehydrogenase 1 family member A1): reported as ALDH1; experiment (PMID 32194819)
- SOX2 (SRY-box transcription factor 2): experiment (PMID 33822772)
- SUSD2 (sushi domain containing 2): experiment (PMID 35058936)
- LGR6 (leucine rich repeat containing G protein-coupled receptor 6): experiment (PMID 32775619)

Cell Ontology: CL:0000034
Papers: HIF-1ɑ-regulated miR-1275 maintains stem cell-like phenotypes and promotes the progression of LUAD by simultaneously activating Wnt/β-catenin and Notch signaling. Theranostics 2020 (PMID 32194819) | LGR6 Promotes Tumor Proliferation and Metastasis through Wnt/β-Catenin Signaling in Triple-Negative Breast Cancer. Molecular therapy oncolytics 2020 (PMID 32775619) | A CD44/Brg1 nuclear complex confers mesenchymal progenitor cells with enhanced fibrogenicity in idiopathic pulmonary fibrosis. JCI insight 2021 (PMID 33822772) | Immunoprofiling Reveals Novel Mast Cell Receptors and the Continuous Nature of Human Lung Mast Cell Heterogeneity. Frontiers in immunology 2022 (PMID 35058936)
